# radial spoke assembly

Organism: Sus scrofa
Source: Gene Ontology annotations
Aspect: biological process
Evidence codes: IEA electronic annotation

The aggregation, arrangement and bonding together of a set of components to form the radial spoke, a protein complex that links the outer microtubule doublet of the ciliary or flagellum axoneme with the sheath that surrounds the central pair of microtubules.

Genes annotated directly (2):
- LRRC23 (leucine rich repeat containing 23): involved in, IEA
- RSPH9 (radial spoke head component 9): involved in, IEA

Identifier: GO:0062177
Parent terms: is a protein-containing complex assembly; part of axoneme assembly
